# abnormal glucose tolerance

Organism: Homo sapiens
Source: Harmonizome dataset HPO Gene-Disease Associations
Set type: phenotype
Association: gene-phenotype associations by mapping disease genes to disease phenotypes
Measurement: association by data aggregation

An abnormal resistance to glucose, i.e., a reduction in the ability to maintain glucose levels in the blood stream within normal limits following oral or intravenous administration of glucose. (Human Phenotype Ontology, HP_0001952)

Genes (14):
AIP APOE ATM CAV1 HFE HNF1B IFT172 LMNA NSD1 PIK3R1 POLG2 SLC5A1 WFS1 ZMPSTE24

Link: http://compbio.charite.de/hpoweb/showterm?id=HP:0001952
